hyp7
Caenorhabditis elegans, WormBase anatomy annotations

Postembryonic large hypodermal syncytium

Identifier: WBbt:0004654
Parent terms: is a hyp7 precursor cell

Genes expressed here (1):
- lon-3 (Cuticle collagen lon-3): WBPaper00005272
